# PMC7592539-12885 2020 7456 MOESM4 ESM.xlsx-Sup TableS3 LMS Del Genes Conf-13Q34 TP63

Organism: Homo sapiens
Source: Enrichr library Rummagene transcription factors
Set type: gene sets mined from supplementary tables of open-access papers
Resource: https://rummagene.com/

Genes (272):
ABCC4 ABHD13 ACOD1 ADPRHL1 AKAP11 ALG11 ALG5 ALOX5AP AMER2 ANKRD10 ARGLU1 ARHGEF7 ARL11 ATP11A ATP4B ATP7B ATP8A2 B3GLCT BIVM BORA BRCA2 CAB39L CARS2 CBY2 CCDC122
CCDC169 CCDC169-SOHLH2 CCDC70 CCNA1 CDADC1 CDC16 CDK8 CDX2 CHAMP1 CKAP2 CLDN10 CLN5 CLYBL CNMD COG3 COG6 COL4A1 COL4A2 COMMD6 CPAP CPB2 CUL4A CYSLTR2 DACH1 DCLK1
DCT DCUN1D2 DGKH DIAPH3 DIS3 DLEU7 DNAJC15 DNAJC3 DOCK9 DZIP1 EBPL EDNRB EFNB2 ELF1 ENOX1 EPSTI1 ERCC5 ERICH6B ESD EXOSC8 F10 F7 FAM124A FAM216B FARP1
FBXL3 FGF14 FLT1 FLT3 FNDC3A FOXO1 FREM2 FRY GAS6 GGACT GPALPP1 GPC5 GPC6 GPR12 GPR18 GPR180 GPR183 GRK1 GRTP1 GSX1 GTF2F2 GTF3A HMGB1 HNRNPA1 HNRNPA1L2
HNRNPA1L3 HS6ST3 HSPH1 HTR2A ING1 INTS6 IPO5 IRS2 ITGBL1 ITM2B KATNAL1 KBTBD7 KCNRG KCTD12 KCTD4 KL KLF12 KLF5 KLHL1 KPNA3 LACC1 LAMP1 LCP1 LHFPL6 LIG4
LMO7 LNX2 LPAR6 LRCH1 LRRC63 LRTM3 MAB21L1 MBNL2 MCF2L MED4 MEDAG METTL21C MRPS31 MTIF3 MTMR6 MTRF1 MTUS2 MYCBP2 MYO16 MZT1 N4BP2L1 N4BP2L2 NAA16 NALCN NALF1
NAXD NBEA NDFIP2 NEK3 NEK5 NHLRC3 NUDT15 NUFIP1 NUP58 OBI1 OLFM4 OXGR1 PABPC1 PABPC3 PAN3 PCCA PCDH17 PCDH20 PCDH8 PCDH9 PCID2 PDS5B PDX1 PHF11 PIBF1
POGLUT2 POLR1D POMP POSTN POU4F1 PROSER1 PROZ RAB20 RAP2A RASA3 RASL11A RB1 RBM26 RCBTB1 RCBTB2 RFC3 RFXAP RGCC RNASEH2B RNF17 RNF6 RPL21 RUBCNL RXFP2 SCEL
SERP2 SERPINE3 SERTM1 SETDB2 SHISA2 SIAH3 SLAIN1 SLC10A2 SLC15A1 SLC25A15 SLC25A30 SLC46A3 SLC7A1 SLC9D1 SLITRK1 SLITRK5 SLITRK6 SMAD9 SOHLH2 SOX1 SOX21 SPACA7 SPART SPRY2 SPRYD7
STARD13 STK24 STOML3 SUCLA2 SUGT1 SUPT20H TBC1D4 TDRD3 TEX26 TEX29 TEX30 TFDP1 TFDP3 TGDS THSD1 TM9SF2 TMEM255B TMTC4 TNFSF11 TNFSF13B TPP2 TPT1 TPT1P8 TRIM13 TRPC4
TSC22D1 TUBGCP3 UBAC2 UBL3 UCHL3 UFM1 UGGT2 UPF3A URAD USP12 USPL1 UTP14A UTP14C VPS36 VWA8 WASF3 WBP4 WDFY2 ZAR1L ZC3H13 ZIC2 ZIC5

Study: PMC7592539
